# Junctional Epidermolysis Bullosa 2C, Laryngoonychocutaneous

Organism: Homo sapiens
Source: Rat Genome Database disease ontology annotations
Evidence codes: EXP inferred from experiment; IAGP association of genotype and phenotype

Genes annotated directly (1):
- LAMA3 (laminin subunit alpha 3): EXP from CTD PMID:12915477; IAGP from ClinVar; IAGP from OMIM; 6 more

Identifier: DOID:9007903
Synonyms: JEB2C; laryngeal and ocular granulation in indian children; laryngo-onycho-cutaneous syndrome; laryngoonychocutaneous syndrome; LOCS; Logic syndrome
Parent terms: is a syndrome; is a junctional epidermolysis bullosa; is a conjunctival disease; is a laryngeal disease
